Disease: mitochondrial complex IV deficiency nuclear type 8
Species: Saccharomyces cerevisiae S288C
Database: Alliance of Genome Resources disease annotations
Description: A COX deficiency, benign infantile mitochondrial myopathy characterized by normal early development followed by the onset of slowly progressive decline in neurologic function in the first decade of life resulting in gait difficulties, spasticity, dysarthria, hypotonia, and variable intellectual disability that has material basis in homozygous mutation in the TACO1 gene on chromosome 17q23.3.
Identifier: DOID:0070495
Synonyms: MC4DN8; TACO1-related condition
Parent terms: is a autosomal recessive disease; is a COX deficiency, benign infantile mitochondrial myopathy
Evidence codes: IEA electronic annotation

Associated genes (1):
- DPC29 (post-initiation translation factor DPC29): implicated via orthology, IEA based on TACO1 (Hsa)
